Organism: Candida dubliniensis CD36
Source: Gene Ontology annotations
Aspect: biological process
Evidence codes: IEA electronic annotation

Genes annotated directly: acts upstream of or within, IEA (6):
RAS1 BEM1 CDC42 ARC18 CDC24 KIN2

GO term: establishment or maintenance of cell polarity regulating cell shape
Any cellular process that results in the specification, formation or maintenance of a polarized intracellular organization or cell growth patterns that regulate the shape of a cell.
Identifier: GO:0071963
Parent terms: is a establishment or maintenance of cell polarity; is a regulation of cell shape
